HOXA11 (Homo sapiens): relations recorded in curated interaction databases

HOXA11 interacts with ATF2 (BIND) [PMID 15546613]; CIC (BioGRID) [PMID 29844126]; CREBBP (HPRD) [PMID 11585930]; E2F1 (BIND) [PMID 11799067]; E2F4 (BIND) [PMID 11799067, 15525513, 15782160]; FLI1 (BIND) [PMID 15735734]; FOXO1 (BioGRID) [PMID 19727442]; GCM1 (BIND) [PMID 15864327]; GMNN (HPRD) [PMID 14973489]; H4C1 (BioGRID) [PMID 30804502]; H4C11 (BioGRID) [PMID 30804502]; H4C12 (BioGRID) [PMID 30804502]; H4C13 (BioGRID) [PMID 30804502]; H4C14 (BioGRID) [PMID 30804502]; H4C15 (BioGRID) [PMID 30804502]; H4C16 (BioGRID) [PMID 30804502]; H4C2 (BioGRID) [PMID 30804502]; H4C3 (BioGRID) [PMID 30804502]; H4C4 (BioGRID) [PMID 30804502]; H4C5 (BioGRID) [PMID 30804502]; H4C6 (BioGRID) [PMID 30804502]; H4C8 (BioGRID) [PMID 30804502]; H4C9 (BioGRID) [PMID 30804502]; HDAC1 (BioGRID) [PMID 16963455]; HDAC2 (BioGRID) [PMID 16963455].
HOXA11 interacts with JUN (BIND) [PMID 15546613]; KMT2A (BIND) [PMID 15960974]; MEIS1 (HPRD) [PMID 15617687]; PARP1 (BioGRID) [PMID 35271311]; PGBD3 (IntAct/BioGRID) [PMID 21988832]; PICALM (BioGRID) [PMID 35271311]; POLR2A (BIND) [PMID 15899964]; RBL2 (BIND) [PMID 15525513]; RBPJ (BioGRID) [PMID 36129980]; S100A2 (BioGRID) [PMID 33961781]; S100P (BioGRID) [PMID 33961781]; SIM2 (BIND) [PMID 11782478]; SUZ12 (BIND) [PMID 15225548]; TAF1 (BIND) [PMID 15899964]; YY1 (BioGRID) [PMID 16963455].